# actin filament bundle retrograde transport (GO:0061573)

Organism: Mus musculus
Source: miEAA, GO Annotations indirect mature

microRNAs (3):
mmu-miR-17-5p, mmu-miR-26a-5p, mmu-miR-301b-3p
